Organism: Schizosaccharomyces pombe
Source: Gene Ontology annotations
Aspect: cellular component
Evidence codes: EXP inferred from experiment; IBA biological aspect of ancestor; IEA electronic annotation

Genes annotated directly (7):
- lsm6 (U6 snRNP-associated protein Lsm6): part of, EXP PMID:22001694; EXP PMID:32518066
- lsm3 (U6 snRNP-associated protein Lsm3): part of, EXP PMID:32518066; IBA
- lsm2 (U6 snRNP-associated core protein): part of, EXP PMID:32518066; IBA; IEA
- lsm5 (U6 snRNP-associated protein Lsm5): part of, EXP PMID:22001694; EXP PMID:32518066; IBA; IEA
- lsm1 (mRNA-decapping complex subunit Lsm1): part of, EXP PMID:32518066; IBA
- lsm7 (U6 snRNP-associated protein Lsm7): part of, EXP PMID:22001694; EXP PMID:32518066; IBA
- lsm4 (U6 snRNP-associated protein Lsm4): part of, EXP PMID:32518066

GO term: Lsm1-7-Pat1 complex
A conserved, heteroheptameric, cytoplasmic protein complex composed of Lsm1, Lsm2, Lsm3, Lsm4, Lsm5, Lsm6, Lsm7, and Pat1, or orthologs thereof, that shows a strong binding preference for oligoadenylated RNAs over polyadenylated RNAs. May bind further associated proteins. Facilitates the deadenylation-dependent decapping of mRNA in the P-body thereby regulating mRNA decay and subsequent degradation by the 5' to 3' pathway.
Identifier: GO:1990726
Parent terms: is a Sm-like protein family complex
